Organism: Rattus norvegicus
Source: Alliance of Genome Resources disease annotations
Evidence codes: IEA electronic annotation; IEP expression pattern

Associated genes (2):
- F7 (coagulation factor VII): marker, IEP PMID:2810399
- F2 (coagulation factor II, thrombin): implicated via orthology, IEA based on F2 (Hsa)

Disease: prothrombin deficiency
A thrombophilia that is characterized by bleeding symptoms due to low levels of circulating prothrombin, and has material basis in autosomal recessive inheritance of homozygous or compound heterozygous mutation in the gene encoding coagulation factor II, also known as prothrombin, on chromosome 11p11.
Identifier: DOID:2235
Synonyms: congenital factor II deficiency; factor II deficiencies; factor II deficiency; hypoprothrombinemia; hypoprothrombinemias
Parent terms: is a autosomal recessive disease; is a hemorrhagic disease; is a thrombophilia; is a Inherited Blood Coagulation Disease; is a Coagulation Protein Disorders
